# atrial heart septal defect 7

Organism: Mus musculus
Source: Alliance of Genome Resources disease annotations
Evidence codes: IEA electronic annotation; TAS traceable author statement

An atrial heart septal defect that has material basis in heterozygous mutation in the NKX2-5 gene on chromosome 5q35.

Associated genes (1):
- Nkx2-5 (NK2 homeobox 5): implicated, TAS (Nkx2-5<tm2.1Mwc>) PMID:28352650; TAS (Nkx2-5<tm3.1Mwc>) PMID:28352650 | implicated via orthology, IEA based on NKX2-5 (Hsa)

Identifier: DOID:0110112
Synonyms: ASD7; ASD with or without atrioventricular conduction defects; ATRIAL SEPTAL DEFECT 7; ATRIAL SEPTAL DEFECT 7 WITH OR WITHOUT ATRIOVENTRICULAR CONDUCTION DEFECTS; atrial septal defect 7, with or without AV conduction defects; atrial septal defect-atrioventricular conduction defects syndrome
Parent terms: is a autosomal dominant disease; is a atrioventricular block; is a atrial heart septal defect; is a Atrial Septal Defect with Atrioventricular Conduction Defects
